Relations of Homo sapiens MCM8 in curated interaction databases, through Pathway Commons

MCM8 interacts with ACE2 (BioGRID) [PMID 37499664]; AVIL (IntAct/BioGRID) [PMID 28514442]; BPNT1 (IntAct/BioGRID) [PMID 28514442]; CAPN2 (BioGRID) [PMID 33961781]; CDC6 (BIND/BioGRID/HPRD) [PMID 15684404]; COPB2 (BioGRID) [PMID 35271311]; CRYBG2 (BioGRID) [PMID 33961781]; DEF8 (IntAct/BioGRID) [PMID 28514442, 33961781]; DONSON (IntAct) [PMID 32769987]; F9 (IntAct/BioGRID) [PMID 28514442, 33961781]; FAM167A (IntAct/BioGRID) [PMID 28514442]; FANCM (IntAct) [PMID 32769987]; FEM1C (IntAct/BioGRID) [PMID 32296183]; FKBP5 (BioGRID) [PMID 35271311]; GAGE1 (BioGRID) [PMID 33961781]; GINS1 (IntAct) [PMID 32769987]; HNF4A (BIND) [PMID 14988562]; HNRNPL (BioGRID) [PMID 28611215]; HORMAD2 (BioGRID) [PMID 33961781]; HROB (BioGRID) [PMID 32528060]; HSD17B7P2 (BioGRID) [PMID 33961781]; HSPA5 (IntAct/BioGRID) [PMID 30021884]; IL17RA (IntAct/BioGRID) [PMID 28514442]; IQCF1 (IntAct/BioGRID) [PMID 28514442]; KLHL40 (IntAct/BioGRID) [PMID 28514442, 33961781].
MCM8 interacts with KLK5 (IntAct/BioGRID) [PMID 26186194, 28514442]; LMNB1 (BioGRID) [PMID 35271311]; LRRC27 (IntAct/BioGRID) [PMID 28514442, 33961781]; MCM4 (BioGRID/HPRD) [PMID 12771218]; MCM5 (BioGRID) [PMID 33961781]; MCM6 (BioGRID/HPRD) [PMID 12771218]; MCM7 (BioGRID/HPRD) [PMID 12771218]; MCM9 (IntAct/BioGRID) [PMID 23401855, 26186194, 26215093, 26300262, 26870752, 28514442 and 2 more]; MCMBP (IntAct/BioGRID) [PMID 22540012, 24299456, 25036637]; MIF (BioGRID) [PMID 35271311]; MLH1 (BioGRID) [PMID 26300262, 33961781]; MRPS25 (IntAct/BioGRID) [PMID 24981860]; MSH2 (BioGRID) [PMID 26300262, 33961781]; MSH6 (BioGRID) [PMID 35271311]; MYCN (BioGRID) [PMID 19997598]; ORC1 (HPRD) [PMID 15684404]; ORC2 (BIND/BioGRID) [PMID 15684404]; P4HA2 (IntAct/BioGRID) [PMID 28514442]; PSG8 (IntAct/BioGRID) [PMID 28514442, 33961781]; PTGES3 (BioGRID) [PMID 33961781]; RAD50 (BioGRID) [PMID 26215093]; RAD51 (BioGRID) [PMID 23401855]; RAP2A (BioGRID) [PMID 33961781]; SKAP1 (BioGRID) [PMID 26186194]; SKP2 (IntAct/BioGRID) [PMID 28514442, 33961781].
MCM8 interacts with SMARCA2 (BioGRID) [PMID 31753913]; SNX21 (IntAct/BioGRID) [PMID 28514442]; TGM2 (BioGRID) [PMID 33961781]; TSPYL6 (IntAct/BioGRID) [PMID 28514442, 33961781]; TUBB (IntAct/BioGRID) [PMID 28514442, 33961781]; VWA5A (IntAct/BioGRID) [PMID 28514442, 33961781]; XPO1 (BioGRID) [PMID 26673895]; ZRANB1 (BioGRID) [PMID 35944360].
MCM8 is in a complex with CDC6 (CORUM) [PMID 15684404]; MCM9 (IntAct) [PMID 14681455, 26300262, 30743181]; ORC2 (CORUM) [PMID 15684404].